# POU2F3 (POU class 2 homeobox 3)

Organism: Homo sapiens
Source: RegNetwork

Targets (2):
CREBBP, SPRR2A
